Hypertension associated with pheochromocytoma
Homo sapiens, Human Phenotype Ontology gene annotations

A type of hypertension associated with pheochromocytoma.

Identifier: HP:0002640
Parent terms: is a Hypertension
Child terms with annotated genes: Positive regitine blocking test (17)

Genes with this phenotype in their diseases (17):
- DLST (dihydrolipoamide S-succinyltransferase): Hereditary pheochromocytoma-paraganglioma (ORPHA:29072, frequent)
- DNMT3A (DNA methyltransferase 3 alpha): Sporadic pheochromocytoma/secreting paraganglioma (ORPHA:276621, frequent)
- EPAS1 (endothelial PAS domain protein 1): Sporadic pheochromocytoma/secreting paraganglioma (ORPHA:276621, frequent)
- FH (fumarate hydratase): Hereditary pheochromocytoma-paraganglioma (ORPHA:29072, frequent)
- KIF1B (kinesin family member 1B): Hereditary pheochromocytoma-paraganglioma (ORPHA:29072, frequent)
- MAX (MYC associated transcriptional regulator X): Hereditary pheochromocytoma-paraganglioma (ORPHA:29072, frequent)
- MDH2 (malate dehydrogenase 2): Hereditary pheochromocytoma-paraganglioma (ORPHA:29072, frequent)
- NF1 (neurofibromin 1): Hereditary pheochromocytoma-paraganglioma (ORPHA:29072, frequent)
- RET (ret proto-oncogene): Hereditary pheochromocytoma-paraganglioma (ORPHA:29072, frequent); Sporadic pheochromocytoma/secreting paraganglioma (ORPHA:276621, frequent)
- SDHA (succinate dehydrogenase complex flavoprotein subunit A): Hereditary pheochromocytoma-paraganglioma (ORPHA:29072, frequent)
- SDHAF2 (succinate dehydrogenase complex assembly factor 2): Hereditary pheochromocytoma-paraganglioma (ORPHA:29072, frequent)
- SDHB (succinate dehydrogenase complex iron sulfur subunit B): Hereditary pheochromocytoma-paraganglioma (ORPHA:29072, frequent); Sporadic pheochromocytoma/secreting paraganglioma (ORPHA:276621, frequent); pheochromocytoma/paraganglioma syndrome 4 (OMIM:115310)
- SDHC (succinate dehydrogenase complex subunit C): Hereditary pheochromocytoma-paraganglioma (ORPHA:29072, frequent); pheochromocytoma/paraganglioma syndrome 3 (OMIM:605373)
- SDHD (succinate dehydrogenase complex subunit D): Hereditary pheochromocytoma-paraganglioma (ORPHA:29072, frequent); pheochromocytoma/paraganglioma syndrome 1 (OMIM:168000); Sporadic pheochromocytoma/secreting paraganglioma (ORPHA:276621, frequent)
- SLC25A11 (solute carrier family 25 member 11): Hereditary pheochromocytoma-paraganglioma (ORPHA:29072, frequent)
- TMEM127 (transmembrane protein 127): Hereditary pheochromocytoma-paraganglioma (ORPHA:29072, frequent)
- VHL (von Hippel-Lindau tumor suppressor): Hereditary pheochromocytoma-paraganglioma (ORPHA:29072, frequent); Sporadic pheochromocytoma/secreting paraganglioma (ORPHA:276621, frequent)
